# nematode embryo

Organism: Caenorhabditis briggsae
Source: WormBase development annotations

The whole period of embryogenesis, from the formation of an egg till its hatch.

Genes expressed at this stage (1):
- CBG02702 (Protein CBG02702): WBPaper00044493

Further genes annotated to more specific terms (3):
- CBG05942 (Protein CBG05942)
- Cbr-ges-1 (Protein CBR-GES-1)
- Cbr-hda-1 (Protein CBR-HDA-1)

Identifier: WBls:0000102
Synonyms: embryo nematode; nematode egg stage
Parent terms: is a Nematode life stage
Child terms with annotated genes: embryo Ce (3)
